microRNA set: AAUUAGG
Species: Mus musculus
Database: miEAA, miRBase Seed family mature

microRNAs (1):
mmu-miR-12182-3p
